Organism: Mus musculus
Source: Enrichr library MGI Mammalian Phenotype Level 4 2024
Set type: genes associated with a phenotype
Resource: http://www.informatics.jax.org/

Genes (9):
Smoc1, Fgf9, Gas1, Cyp51, Gli3, Mdga2, Irf6, Fgfr3, Lmx1a

Gene set: Synostosis MP:0000566
